# Intermediate Cell Of Bladder urothelium - Urinary Bladder

Organism: Homo sapiens
Source: Enrichr library HuBMAP ASCTplusB augmented 2022
Set type: marker genes of a cell type
Resource: https://hubmapconsortium.github.io/ccf-asct-reporter/

Genes (100):
TGM5, GJB4, DUOXA1, MMP28, MB, PROM2, LTBP3, BLNK, KRT17P2, LRATD1, CAPN8, EYA2, ABCA12, HMX1, LGALS9C, MRPL42P4, RP11-64D22.5, FOSB, ABCB11, TRPM2, TRPV6, POU2AF2, KRT17P1, FAT2, RP11-603B24.1,
CYP4F23P, IGKV2OR2-7, NCF4, CFH, IVL, CYP4F22, S100A9, KREMEN1, SPRR1B, KCNJ15, CAPNS2, IGKV2OR2-10, TBX18, ACKR3, SERPINB13, CYP4B1, ALOX5, SPRR1A, LGALS9, SERPINB5, KRT15, GJB5, DSCAML1, TH, PKP1,
SLC39A2, APOD, SOX7, THBD, PGLYRP3, TMPRSS4, PTPRCAP, FOXF1, LY6H, AGR3, FZD10, KRT5, ST3GAL5, RIPK3, KRT13, TINCR, RP11-706C16.13, LUM, SLITRK6, PGLYRP4, CEACAM6, UNC5B, MUC16, LGALS9B, ATP5MC1P6,
SPRR3, ZBED2, TP63, EMX2, UGT1A4, KRT4, POF1B, LY6D, HPGD, EN1, PDX1, DHRS9, HS3ST1, MSX2, GOLGA7B, DUOX1, CLDN8, CLCA2, LIPH, MMEL1, FOS, DEFB1, RHOV, TRIM29, IGFL1P1
